# JM1_HAEMATOPOIETIC_AND_LYMPHOID_TISSUE

Organism: Homo sapiens
Source: Harmonizome dataset CCLE Cell Line Proteomics
Set type: cell line
Association: gene-cell line associations by differential expression of genes across cell lines
Measurement: protein expression by mass spectrometry

B-Lymphoblastic Leukemia/Lymphoma cell line (Cancer Cell Line Encyclopedia)

Genes (383):
MIF4GD, PLXND1, TMEM192, UBR3, LRRC41, TRAPPC9, SLC1A5, VPS45, ZBTB3, NSUN4, MTHFS, ATP6V1B1, RCOR2, UPP1, MTIF2, FER, INTS2, STX18, UBE4A, RCN2, PLD2, CDH2, PTPA, DNAJC10, TRAPPC13,
HLA-A, PIF1, ANO1, NDUFAF4, AP5B1, NUF2, PANK1, TEAD1, PPP2R5C, SLC2A1, ITGA5, SDCBP2, RAD54L2, TAGLN, POLRMT, MAEA, TMEM109, ADIRF, CTBP2, MAN1B1, RAB27B, PPP3CA, CCDC127, TMOD3, FRAS1,
EXOC6B, DHX40, PDIA5, EDEM3, ATP5PO, GUF1, MLH1, RPUSD4, HEATR5A, METTL15, SYNJ2BP, NADK, RAB35, ALDH1L1, DHRS7B, UBA1, TCERG1, OGDHL, RAD54B, MFN1, PIAS3, GCA, PDPR, CSNK2B, GAPVD1,
AKT1, SRSF9, FAAP100, DMAC2, NGDN, CHST12, NOS3, TUBB4A, CPE, VCAN, MANBA, SUCLA2, NEK9, RIOK2, NUDT12, PPP1R7, NDUFC2, HIBCH, MYO1D, COQ8B, ZC3H11A, STXBP1, EIF3M, FASTKD4, ZFTRAF1,
L2HGDH, AGO4, CMBL, HSPB8, DCTN1, EIF3F, PARS2, ELOB, PLCB2, CTAGE15, PLCB4, GNA11, PAIP2, AAR2, SYPL1, IDH2, MYO1G, MB, ERI1, PTK2, NADSYN1, DNAJA2, MBOAT7, SEC23B, LAMB2,
TFAM, PGM2L1, PNN, CHMP4A, RCAN1, EXOSC7, CACTIN, PEX1, PPP2R5E, LARS2, ARHGEF12, EPPK1, TIMM29, MORF4L2, SETD1B, CC2D1A, ATG4C, DCBLD2, ERCC3, KRT76, UBFD1, STEAP3, PGK2, CENPI, SNX19,
CTPS2, CA5B, PSMB3, APEX2, TRAPPC8, OXSR1, ATP1B3, SELENOM, EIF2B5, SDHC, TIMELESS, EXOSC9, PEX5, SPTAN1, CSTF3, PDCD6IP, SCCPDH, EHD2, BMPR2, PUS3, PKM, DPY19L1, PODXL, RBM4, ARHGAP29,
SMCHD1, NUP98, NAMPT, DHX37, DTX3, NAE1, SUPV3L1, HECTD4, TOR1A, ALYREF, DNAL4, PTRH2, CLCC1, TACO1, TAF5, PHIP, AKAP17A, HDGFL2, SPIRE1, KRT9, TRIP10, ITPRIP, MRPL3, OTX2, ZNF655,
TBL2, ACSF2, PREP, ATP5F1C, SIPA1L3, PYCR1, ERCC8, TRUB2, PCDHB2, AUP1, DAD1, INPP1, PPP6C, ASPSCR1, VPS11, TTC38, BSDC1, TNS4, SUGT1, BCAR1, CCDC134, YDJC, ERCC2, ATP2C1, TPM1,
RAB5IF, TAOK1, CHP1, SCAF4, DNAJC11, POLR3B, SAFB2, AP4E1, RCC2, DDX39A, CEMIP2, PUS1, MRPS5, SLC16A2, ZFYVE9, KANK2, IKBIP, HARS2, PCYOX1, CSNK1E, SNX6, HSPA1L, ETFA, OPA3, PFDN2,
TEFM, JAG2, PCDHB8, ARHGAP12, MED22, CEP135, CASK, APOOL, YBX2, TUFT1, SH3BP5, SRSF11, CSRP1, LYRM4, CTTN, SNIP1, SSR1, REXO4, TSPAN6, RPS6KA4, SLC30A1, ARIH2, TIMP2, AK2, TRMT11,
CASP8, SPARC, CPS1, GSK3A, ZNHIT6, CRYAB, OGDH, EXOSC3, LMBR1, GULP1, TAF5L, CARS1, ERGIC3, RPL26, NBEAL2, RBM45, CUL1, CRTAP, RSL1D1, ANXA5, CNP, RASA2, LIMK2, SPCS2, SGCE,
INPP5K, AK4, ALOX5, ATP12A, MCU, LAMA5, NSUN6, ATAD3A, RPP30, CTNNB1, TASOR, BCAP31, RRAGD, KIFBP, RAB27A, MAGEA2, TTC14, NSUN3, PAXIP1, ADAT3, ATG101, IRF2BP1, SUFU, BCS1L, MT2A,
SEC13, IGFBP3, STX5, FUBP3, MRC2, CDC123, SLC7A1, BAK1, SIRPA, PRPF4, EXTL3, NUP188, COQ3, NIFK, CPTP, NUSAP1, FRYL, SCLT1, CPSF1, PMPCA, YIPF5, IDH1, ACSS3, PAK1IP1, LPCAT1,
TRIP6, WASHC5, NCOA5, RAB15, SFT2D2, SIK2, GNAS, SLC3A2, OAS3, CNNM3, ATP5IF1, FAF2, PXMP4, TMEM38B, STK17A, BCAT2, SSBP1, MLLT1, GHDC, VAC14, UBE2J2, SLC25A1, OBSL1, MRPS28, SEC24C,
PPCS, HINT1, NOTCH2, TMEM115, TBCD, CIP2A, SACM1L, PACSIN2

Link: https://depmap.org/portal/cell_line/JM1_HAEMATOPOIETIC_AND_LYMPHOID_TISSUE
